Organism: Rattus norvegicus
Source: Gene Ontology annotations
Aspect: molecular function
Evidence codes: IBA biological aspect of ancestor; IDA direct assay; IEA electronic annotation; IMP mutant phenotype; ISO sequence orthology

Genes annotated directly (4):
- Ntrk2: enables, IDA PMID:16477614; IMP PMID:16983663; IEA
- Ntrk3: enables, IEA; IBA; ISO
- Ntrk1: enables, IEA; IBA
- Gfra1: enables, IDA PMID:8674117

GO term: neurotrophin receptor activity
Combining with a neurotrophin, any of a family of growth factors that prevent apoptosis in neurons and promote nerve growth, and transmitting the signal to initiate a change in cell activity.
Identifier: GO:0005030
Parent terms: is a signaling receptor activity
Child terms with annotated genes: nerve growth factor receptor activity (1); brain-derived neurotrophic factor receptor activity (1)
